# maintenance of cell polarity

Organism: Aspergillus nidulans FGSC A4
Source: Gene Ontology annotations
Aspect: biological process
Evidence codes: IBA biological aspect of ancestor; IEA electronic annotation

The maintenance of established anisotropic intracellular organization or cell growth patterns.

Genes annotated directly (3):
- ANIA_03424 (oxysterol-binding protein related protein OSH3): involved in, IBA; IEA
- ANIA_03807 (OSBP family protein): involved in, IBA
- ANIA_09063 (uncharacterized protein): involved in, IBA

Identifier: GO:0030011
Parent terms: is a establishment or maintenance of cell polarity
